Organism: Drosophila melanogaster
Source: FlyEnrichr library GO Biological Process GeneRIF Predicted zscore
Set type: genes predicted for the term from their co-expression with genes already linked to it

Genes (59):
- Acf (ATP-dependent chromatin assembly factor large subunit)
- asp (abnormal spindle)
- Bap170 (Brahma associated protein 170kD)
- bin3 (bicoid-interacting protein 3)
- Blm (Bloom syndrome helicase)
- Cap-D2 (CAP-D2 condensin subunit)
- Capr (Caprin)
- Cenp-C (Centromeric protein-C)
- clu (clueless)
- Dcr-1 (Dicer-1)
- del (deadlock)
- Dis3 (Dis3)
- dom (domino)
- drosha (drosha)
- elg1 (enhanced level of genomic instability 1)
- Etl1 (Etl1)
- Grip84 (Gamma-tubulin ring protein 84)
- Hira (hira)
- Ino80 (INO80 complex subunit)
- Mcm2 (Minichromosome maintenance 2)
- mei-41 (meiotic 41)
- Mi-2 (Mi-2)
- msk (moleskin)
- msl-1 (male-specific lethal 1)
- msps (mini spindles)
- Mgtor (Megator)
- mu2 (mutator 2)
- mus101 (mutagen-sensitive 101)
- Naa15-16 (N(alpha)-acetyltransferase 15/16)
- nito (spenito)
- Nup153 (Nucleoporin 153kD)
- Nup154 (Nucleoporin 154kD)
- Nup358 (Nucleoporin 358kD)
- Pcl (Polycomblike)
- pds5 (precocious dissociation of sisters 5)
- PolD1 (DNA polymerase delta subunit 1)
- PolG1 (DNA polymerase gamma subunit 1)
- PolH (DNA polymerase eta)
- Polr2A (RNA polymerase II subunit A)
- polybromo (polybromo)
- Ranbp21 (Ranbp21)
- Rbf (Retinoblastoma-family protein)
- rictor (rapamycin-insensitive companion of Tor)
- rig (rigor mortis)
- rin (rasputin)
- rod (rough deal)
- Rok (Rho kinase)
- Sas-4 (Spindle assembly abnormal 4)
- Set8 (SET domain containing 8)
- slpr (slipper)
- Spc105R (Spc105-related)
- srl (spargel)
- ssp2 (short spindle 2)
- Su(z)12 (Su(z)12)
- Sym (Symplekin)
- Uba1 (Ubiquitin activating enzyme 1)
- vig2 (vig2)
- woc (without children)
- yem (yemanuclein)

Set: regulation of bicoid mRNA localization (GO:0008359)
